Organism: Homo sapiens
Source: ChEA3 tissue library, hematopoietic
Content: genes co-expressed with the factor in samples of this tissue

Co-expressed genes (300):
HNRNPL, FBRS, ANAPC2, ZNF598, PLEKHM2, DCAF15, SH3GLB2, UBALD1, FURIN, CHPF2, BRD2, SREBF1, RALY, ARHGDIA, EIF4H, SF1, PNPLA2, KLF13, ATXN2L, APH1A, PBX2, ARHGAP4, REXO1, RPS24, SF3A2,
ACIN1, TMEM259, CLCN7, MGAT4B, INPPL1, KDM5C, MAZ, HDGF, KLF16, RAB35, ATXN7L3, GRK2, CIC, CHMP4B, RAB5C, ERF, HNRNPUL1, ZNF768, AKT1, MTA2, PPP6R1, SUN2, YKT6, SLC75A1, RELA,
KLF2, PPAN-P2RY11, U2AF2, PPP1R15A, ARHGEF2, CLASRP, TSC22D4, MTA1, PIM3, MCL1, NUCB1, RPL26, ARL8A, FZR1, SENP3, DDX39B, ZNF777, RP11-958N24.1, DGKZ, PRRC2A, ACADVL, NDOR1, H1-10, NEURL4, KCNAB2,
MAPKAPK2, RP11-1212A22.1, EEF2, TRAF7, ABHD17A, ELF4, ISY1-RAB43, LMF2, DAZAP1, RPL23AP42, NELFB, SART1, CSNK1G2, GNB1, PKD1P1, SLC22A31, PKN1, GRK6, GNA15, CSRNP1, MAP7D1, MAF1, BAG6, SUPT5H, MIDN,
ZNF787, TELO2, SH3BP5L, ZNF865, HSF1, ALKAL1, SDF4, NOP9, RP11-432M8.6, SLC25A15P2, LINC03052, RP11-736G13.2, RPL11, ARHGAP33, RP11-293B7.1, STH, PTBP1, NOP53, ILF3, LAMP1, SRRT, ELOCP23, SNRNP70, WASH5P, PIEZO1,
CDK16, FMNL1, CTC-499B15.1, CCAR2, EFHD2, FIGLA, ELK1, ZNF316, GRINA, HDAC10, KRT18P46, MAFG, AC093162.5, TPT1, KHSRP, TAS2R1, EIF4A1, FBXL19, PTP4A1, JUND, RALGDS, GANAB, PPP1R12C, SBNO2, NRROS,
MARK2, EMD, SURF4, SEC61A1, USF2, CAPN1, SCYL1, TNRC18, RPL10A, RP3-431A14.4, ZYX, RPS2P5, MAPK8IP3, RP11-10I6.2, SMG5, MEF2D, RPL7A, TLE5, LEMD2, ARMC5, PER1, LSM14B, PRR12, DLST, MBD6,
MTCH1, ARFGAP1, LTB4R2, HNRNPK, SRRM2, USP19, DPP7, MID1IP1, RPS2, UBQLN1, SMARCD1, RP11-343C2.11, MINK1, PPP1R9B, EWSR1, PHF1, FAM168B, LENG8, CEP131, TBC1D9B, FLNA, PRPF19, RP11-432M8.1, STMN1P2, SH3BP1,
IRAK1, TGOLN2, FLACC1, GSK3A, ACTN4, SZRD1, UBTF, RAB44, PCBP1, CICP14, GNB2, MYH9, OS9, PSMD3, NCOR2, RHOT2, SF3A1, RP11-119H12.5, USP20, ACTR1B, KLHL17, IMPDH1, INO80E, TRIM28, JUNB,
ZDHHC8, MAFK, SPI1, RPL6, SCAF1, IER2, RPS8, ZNF219, ATXN1L, SBF1, ZC3H3, RNF166, FOSL2, P4HB, OGFR, RPS7, MYF6, UBC, IFFO2, UQCC5, MYO15B, RPL39, ZBTB7B, RASAL3, HNRNPUL2-BSCL2,
OSBPL5, DNM2, UBAP1, DDX54, ARHGEF1, XAB2, PGBP, CDKN1B, CENPUP1, LDB1, MSN, LRCH4, SLC2A4RG, TRA2B, ZC3H12A, ACAP3, FOXO4, ATP2A2, THRA, PCNX3, AP3D1, SCRIB, RPL37, RIN3, PPP3R1,
STRN4, CNOT3, KIFC2, GNAI2, GTPBP1, RPL28, AC005943.2, CITED2, RPL22, EIF4G1, CTC-281F24.5, MBOAT7, PHRF1, RP11-488L18.4, DNAJC5, FKBP8, HIRA, MYO9B, CAPN15, ZMIZ2, CBX4, ATF4P4, CSNK1D, CYBA, ARF5

Transcription factor: ATF4 (activating transcription factor 4)
